# POLE

Organism: Homo sapiens
Source: miEAA, miRTarBase mature

microRNAs (17):
hsa-miR-10b-3p, hsa-miR-193b-3p, hsa-miR-2115-5p, hsa-miR-222-3p, hsa-miR-324-5p, hsa-miR-3925-3p, hsa-miR-4790-5p, hsa-miR-488-5p, hsa-miR-515-5p, hsa-miR-519e-5p, hsa-miR-544b, hsa-miR-597-3p, hsa-miR-665, hsa-miR-6804-5p, hsa-miR-766-3p, hsa-miR-92a-3p, hsa-miR-93-5p
